Organism: Mus musculus
Source: miEAA, GO Annotations indirect mature

microRNAs (7):
- mmu-miR-5125
- mmu-miR-301b-3p
- mmu-miR-19b-3p
- mmu-miR-346-5p
- mmu-miR-3110-5p
- mmu-miR-125a-5p
- mmu-miR-351-5p

microRNA set: maintenance of Golgi location (GO:0051684)
